developmental and epileptic encephalopathy 66
Homo sapiens, Alliance of Genome Resources disease annotations

A developmental and epileptic encephalopathy characterized by onset in the first days or weeks of life of seizures, global developmental delay with hypotonia, behavioral abnormalities, and dysmorphic features or ophthalmologic defects that has material basis in heterozygous mutation in the PACS2 gene on chromosome 14q32.

Identifier: DOID:0080446
Synonyms: DEE66; early infantile epileptic encephalopathy 66; EIEE66; PACS2-RELATED CONDITION
Parent terms: is a early infantile epileptic encephalopathy; is a autosomal dominant disease; is a developmental and epileptic encephalopathy
Evidence codes: IAGP association of genotype and phenotype

Associated genes (1):
- PACS2 (phosphofurin acidic cluster sorting protein 2): implicated, IAGP
